Organism: Homo sapiens
Source: Enrichr library Azimuth 2023
Set type: marker genes of a cell type
Resource: https://azimuth.hubmapconsortium.org/

Genes (9):
RCAN2, LMOD1, TAGLN, CALD1, RGS6, ADGRL3, SORBS2, MYOCD, CARMN

Set: Adipose-L1-Smooth Muscle
